SP140L (SP140 like nuclear body protein)
Homo sapiens, ChEA3 tissue library, urinary

Content: genes co-expressed with the factor in samples of this tissue

Co-expressed genes (300):
CASP8, SP100, IGSF6, ZBP1, MLKL, IKZF3, CFLAR, ARL11, CGAS, RP11-386I23.1, KLHL6, RNF115, HFE, AP1S3, UEVLD, MLANA, HERC4, PCDHGA8, PTPN7, LY9, GPR157, NEK5, PYHIN1, IRAK4, CCR4,
CLIP1, MR1, RNF222, IL15, PTAFR, BTBD7P1, DDX50P1, TMEM138, TRABD2A, LAIR1, CEP126, KCTD18, TNFAIP8, ABHD18, RP11-597D13.7, BNIP3P28, ANKRD44, SPN, ATP1A4, GBP4, APOL6, AAK1, PUS10, CEACAM8, ELMOD3,
ZC3H12D, GPR82, LAX1, FFAR4, ZNF396, GIMAP2, CTD-2521M24.4, RP11-583F2.1, SFT2D2, SLC35A3, ZNF347, FUT2, ZNF674, ACAP1, LINC03042, APOBEC3G, KCNA7, RP11-15G8.1, RUBCN, SLC52A1, MANSC1, MYO1F, MKNK1, RP11-2I17.1, POU5F1B,
GK5, CCDC88B, RAB22A, MYCBPAP, OR7D2, LRRFIP2, LRRC25, ATXN7, PXMP4, TSPAN19, KCNB1, NLRC3, RP11-483G21.3, CCL5, SH2D3A, EFCAB5, CASP10, SNX29P2, PLA2G2D, TMEM156, TMEM236, MS4A2, SCML4, CNR2, AIPL1,
POC1B, CD160, FLT3LG, WHAMM, IL12RB1, RP11-288H12.3, VMAC, PEDS1, TCF23, LRCH3, NPFFR1, MRPS17P1, HSH2D, ARHGAP25, RP11-307A17.2, HCAR1, DOCK8, DDX60L, AC063976.7, RP11-58E21.1, CARD6, C3orf62, CCDC158, HYPK, PRSS40A,
RP11-730A19.5, TLR7, SHC1P2, CFAP97D1, CTD-2206N4.4, SLC27A5, C5AR2, AL023875.1, HNRNPA1P54, DNAJB7, APOBEC3D, CLEC7A, ZNF506, PTPN2, RP3-499B10.3, AF111168.1, SPIB, RBM43, PCYT1A, KIR3DX1, RPS6KA5, INPP5B, CD226, XRN1, MEI1,
RABGAP1L, ITK, METTL8, CSF2RA, LPO, DGKA, FAM9C, NIBAN3, ZNF264, GIPR, ZNF556, AC010886.2, CYP1A2, PCDHGA6, ZIK1P1, LRRC74B, RFFL, CXorf38, DUSP11, MITD1, RP11-551L14.4, ZNF665, C2orf81, ZNF470, MKRN9P,
ZNF430, SAG, ISG20, PAEP, PSMD10P2, ZNF490, GVQW1, IARS2P1, MEFV, GFOD2, GUSBP5, RASGRP3, RP11-169L17.3, RAD51D, ZNF788P, HOOK3, ZNF619, OTUD6A, CORIN, KCNG4, PIGB, CCDC27, TLR6, TRIM22, IGHVII-20-3,
CTCFL, LCTL, LDLRAD1, FAM221A, XPNPEP3, ARGFXP2, RP1-296G17.3, PSD4, CCDC81, CIBAR1P2, BCAS4, CLLU1, RP11-286N22.8, MOGAT3, RP11-809N15.3, MBD5, RP11-74M13.4, TAOK3, WDR97, P2RX7, CD84, ASZ1, CDC20B, RP1-217P22.2, CFAP107,
THAP6, BEST1, RAB27A, IL17RA, VAV1, SLC26A8, ZNF774, BBIP1, RP11-226E21.4, SERPINA10, CIITA, CATSPERB, RNF149, IRF1, AVL9, GALR1, NEDD4, GDAP2, PLPP2, ODCP, RP11-390M11.1, LCN15, GSDMA, LRRC57, USP4,
KCNMB3, AGBL2, PAG1, RHOH, TTC16, C2CD3, USP8, MYH7B, TRMT10B, ZNF26, CXCR6, AKR1D1, GRK7, TCEANC2, SLC25A16, PCSK7, ZNF726, RP1L1, ZNF554, PTGES3L, PRSS27, SLC11A1, CTC-281F24.3, DTX3L, CCL16,
GP6, ARSG, PRR23C, ZNF630, FAM9B, KLHL30, OLA1P3, MS4A10, TBC1D27P, ADGRD2, FAM151B, TRPM8, FBXL18, RDH13, OPRD1, SLC4A5, KLRD1, IHO1, KIAA1328, KLRK1, HAUS3, AC109486.1, MRNIP, AP4S1, TM2D1
